intestinal cancer
Drosophila melanogaster, Alliance of Genome Resources disease annotations

A gastrointestinal system cancer that is located in the intestine.

Identifier: DOID:10155
Synonyms: intestinal cancers; intestines cancer; malignant intestinal tumors; malignant neoplasm of intestine
Parent terms: is a gastrointestinal system cancer; is a Intestinal Neoplasms
Child terms with annotated genes: small intestine cancer (8); large intestine cancer (369)
Further genes annotated only to more specific terms: 362
Evidence codes: IEA electronic annotation

Associated genes (23):
- Rab11 (Rab11): implicated, CEA (P{KK108297}unspecified) PMID:31213502; CEA (P{UASp-YFP.Rab11.S25N}unspecified) PMID:31213502
- Ras85D (Ras oncogene at 85D): implicated, CEA (Apc2<N175K>|Apc<Q8>|P{UAS-Ras85D.V12.U}unspecified) PMID:37446068; CEA (Apc2<N175K>|Apc<Q8>|P{UAS-Ras85D.V12}unspecified) PMID:25296644; CEA (Apc2<N175K>|Apc<Q8>|P{UAS-Ras85D.V12}unspecified) PMID:24516653; 8 more
- Mad (Mothers against dpp): implicated, CEC (P{HD_CFD00651}unspecified|P{UAS(-FRT)uMCas9}unspecified) PMID:34831379; CEC (P{UAS-Cas9.P2}unspecified|P{HD_CFD00651}unspecified) PMID:34831379
- mre11 (meiotic recombination 11): implicated via orthology, IEA based on MRE11 (Sce)
- Egfr (Epidermal growth factor receptor): implicated, CEA (P{UAS-Egfr.B}unspecified) PMID:34096503; CEA (P{Egfr.2.A887T.UAS}unspecified) PMID:34096503
- Src64B (Src oncogene at 64B): implicated, CEA (P{UAS-Src64B.C}unspecified) PMID:34096503; CEA (P{UAS-Src64B.U}unspecified) PMID:24975577
- p53 (p53): implicated, CEA (P{GD1333}unspecified|P{GD4483}unspecified|P{UAS-Ras85D.V12.U) PMID:37924517; CEA (P{GD1333}unspecified|P{GD1483}unspecified|P{GD4483}unspecifi) PMID:37924517
- yki (yorkie): implicated, CEA (P{lexAop-yki.S3A.sfGFP}unspecified) PMID:38336808; CEA (P{UAS-yki.S111A.S168A.S250A.V5}unspecified) PMID:37582831; CEA (P{UAS-yki.S111A.S168A.S250A.V5}unspecified) PMID:32540914; 5 more
- Mpc1 (Mitochondrial pyruvate carrier): implicated, CEA (P{KK102734}unspecified) PMID:28812582; CEA (Mpc1<1>) PMID:28812582
- Apc (APC-like): implicated, CEA (Apc2<N175K>|Apc<Q8>|P{UAS-Ras85D.V12.U}unspecified) PMID:37446068; CEA (Apc2<N175K>|Apc<Q8>|P{UAS-Ras85D.V12}unspecified) PMID:25296644; CEA (Apc2<N175K>|Apc<Q8>|P{UAS-Ras85D.V12}unspecified) PMID:24516653; 4 more
- Pten (Phosphatase and tensin homolog): implicated, CEA (P{GD1333}unspecified|P{GD4483}unspecified|P{UAS-Ras85D.V12.U) PMID:37924517
- Sox21a (Sox21a): implicated, CEA (Sox21a<JC1>) PMID:27187149; CEA (Sox21a<6>) PMID:26690827; CEA (P{TRiP.JF02191}unspecified) PMID:27187149; 2 more
- mys (myospheroid): implicated, CEA (P{UAS-N.RNAi.P}unspecified|P{GD15002}unspecified) PMID:33360688
- Med (Medea): implicated, CEA (P{HD_CFD00386}unspecified) PMID:34197724; CEA (P{GD1333}unspecified|P{GD1483}unspecified|P{GD4483}unspecifi) PMID:37924517
- EMC3 (ER membrane protein complex subunit 3): implicated, CEA (P{GD1074}unspecified) PMID:38031990
- EMC1 (ER membrane protein complex subunit 1): implicated, CEA (P{TRiP.HMS01055}unspecified) PMID:38031990
- Src42A (Src oncogene at 42A): implicated, CEA (P{UAS-Src42A.CA}unspecified) PMID:24975577
- CG9399 (uncharacterized protein): implicated, CEA (P{KK109212}unspecified) PMID:28812582
- N (Notch): implicated, CEA (P{UAS-N.RNAi.P}unspecified) PMID:33360688; CEA (P{UAS-N.RNAi.P}unspecified|P{GD15002}unspecified) PMID:33360688; CEA (P{UAS-N.DN.U}unspecified) PMID:27680705; 4 more
- neur (neuralized): implicated, CEC (P{HD_CFD01179}unspecified|P{UAS(-FRT)uMCas9}unspecified) PMID:34831379
- Apc2 (Adenomatous polyposis coli 2): implicated, CEA (Apc2<N175K>|Apc<Q8>|P{UAS-Ras85D.V12.U}unspecified) PMID:37446068; CEA (Apc2<N175K>|Apc<Q8>|P{UAS-Ras85D.V12}unspecified) PMID:25296644; CEA (Apc2<N175K>|Apc<Q8>|P{UAS-Ras85D.V12}unspecified) PMID:24516653
- Ptp61F (Protein tyrosine phosphatase 61F): implicated, CEA (P{TRiP.HMS00421}unspecified) PMID:36384105
- spi (spitz): implicated, CEA (P{UAS-spi.s}unspecified) PMID:27187149
